# nitric oxide

Organism: Homo sapiens
Source: DSigDB
Evidence: approved drug, PubChem bioassay activity

Targets (4):
- GUCY1A1 (guanylate cyclase 1 soluble subunit alpha 1)
- GUCY1A2 (guanylate cyclase 1 soluble subunit alpha 2)
- GUCY1B1 (guanylate cyclase 1 soluble subunit beta 1)
- GUCY1B2 (guanylate cyclase 1 soluble subunit beta 2 (pseudogene))
